Organism: Homo sapiens
Source: GenCC gene-disease validity submissions

Genes (1):
- SSR4 (signal sequence receptor subunit 4): moderate (x-linked, Ambry Genetics); strong (x-linked, Labcorp Genetics (formerly Invitae)) PMID:24218363 PMID:26264460; supportive (x-linked, Orphanet) PMID:24218363; strong (x-linked, PanelApp Australia) PMID:24218363 PMID:26264460

Disease: SSR4-congenital disorder of glycosylation
Identifier: MONDO:0010490
